# nitrite reductase activity

Organism: Mus musculus
Source: Gene Ontology annotations
Aspect: molecular function
Evidence codes: IBA biological aspect of ancestor; IEA electronic annotation; ISO sequence orthology; ISS sequence or structural similarity

Catalysis of the reaction: nitrite + acceptor = product(s) of nitrate reduction + reduced acceptor.

Genes annotated directly (6):
- Cygb (cytoglobin): enables, ISS; ISO
- Mb (myoglobin): enables, ISS; IBA; ISO
- Mtarc1 (mitochondrial amidoxime reducing component 1): enables, IEA; ISO
- Mtarc2 (mitochondrial amidoxime reducing component 2): enables, IEA; ISO
- Ngb (neuroglobin): enables, ISS; IEA; ISO
- Suox (sulfite oxidase): enables, ISS; IEA; ISO

Further genes annotated to more specific terms (5):
Cyb5r3, Cyp1a2, Cyb5b, Cbs, Xdh

Identifier: GO:0098809
Parent terms: is a oxidoreductase activity, acting on other nitrogenous compounds as donors
Child terms with annotated genes: nitrite reductase (NO-forming) activity (6)
